Organism: Mus musculus
Source: CellMarker 2.0
Tissue: Brain
Condition: normal

Marker genes (3):
- Sox2 (SRY (sex determining region Y)-box 2): experiment (PMID 34525348)
- Gfap (glial fibrillary acidic protein): experiment (PMID 34525348)
- Hopx (HOP homeobox): experiment (PMID 34525348)

Cell type: Radial glia-like cell, Brain
Papers: Visualization of individual cell division history in complex tissues using iCOUNT. Cell stem cell 2021 (PMID 34525348)
